# abdominal ventral acute muscle 1 founder cell

Organism: Drosophila melanogaster
Source: Alliance of Genome Resources curated wild-type expression

Muscle founder cell that generates an abdominal ventral acute muscle 1 fiber (Cox and Baylies, 2005).

Genes expressed here (2):
- slou (slouch): (embryonic stage 11, immunohistochemistry) PMID:7557389; (embryonic stage 12, immunohistochemistry) PMID:7557389
- Poxm (Pox meso): (embryonic stage 12, immunohistochemistry) PMID:17942482

Identifier: FBbt:01000595
Parent terms: is a muscle founder cell; part of embryonic abdominal segment
